Organism: Schizosaccharomyces pombe
Source: PomBase single-locus phenotype annotations

Genes whose perturbation gives this phenotype (6):
- rad9 (checkpoint clamp complex protein Rad9): rad9-T412A (amino_acid_mutation, Not assayed or wild type, microscopy) PMID:15155581
- rad1 (checkpoint clamp complex protein Rad1): rad1delta (deletion, microscopy) PMID:12589755
- rad3 (ATR checkpoint kinase Rad3): rad3-D2249E (amino_acid_mutation, Not assayed or wild type, microscopy) PMID:8978690; rad3(1-1476) (partial_amino_acid_deletion, Not assayed or wild type, microscopy) PMID:8978690
- hus1 (checkpoint clamp complex protein Hus1): hus1delta (deletion, cell growth assay) PMID:12589755
- crb2 (DNA repair protein): rhp9-64 (unknown, Not assayed or wild type, microscopy) PMID:9153313; crb2-2AQ (amino_acid_mutation, Not assayed or wild type, microscopy) PMID:22792081; crb2delta (deletion, microscopy) PMID:22792081; 1 more
- rfc3 (DNA replication factor C complex subunit Rfc3): rfc3-1 (amino_acid_mutation, Not assayed or wild type, microscopy) PMID:10588638

Further genes annotated to more specific terms (8):
- wee1 (protein kinase Wee1)
- wdr70 (WD repeat-containing protein)
- rad25 (14-3-3 protein Rad25)
- rad24 (14-3-3 protein Rad24)
- rad17 (RFC-like checkpoint protein Rad17)
- chk1 (protein kinase Chk1)
- ctp1 (CtIP family endonuclease)
- cdc25 (protein tyrosine phosphatase Cdc25)

Phenotype: abnormal mitotic cell cycle regulation during cellular response to ionizing radiation
A cellular response phenotype observed in the vegetative growth phase of the life cycle in which the regulation of the mitotic cell cycle in response to ionizing radiation is abnormal. Normally, cell cycle progression is slowed or arrested transiently following exposure to ionizing radiation. The most common abnormality is for the cell cycle to progress as in the absence of ionizing radiation.
Identifier: FYPO:0003489
Synonyms: abnormal cell cycle regulation during cellular response to ionizing radiation; abnormal cell cycle regulation during cellular response to ionizing radiation during mitotic cell cycle; abnormal mitotic cell cycle delay following ionizing radiation; abnormal mitotic cell cycle regulation during cellular response to ionizing radiation during vegetative growth; abnormal mitotic cell cycle regulation during cellular response to IR; abnormal mitotic cell cycle regulation in response to ionizing radiation
Parent terms: is a abnormal regulation of mitotic cell cycle; is a abnormal cellular process during vegetative growth
Child terms with annotated genes: abnormal mitotic cell cycle regulation during cellular response to gamma radiation (9); increased duration of mitotic DNA damage checkpoint during cellular response to ionizing radiation (1); abnormal mitotic cell cycle regulation during cellular response to ionizing radiation during mitotic S phase (1); increased duration of mitotic G2 DNA damage checkpoint during cellular response to ionizing radiation (1)
